VPS26B
Homo sapiens, Enrichr library BioPlex 2017

Set type: proteins that physically interact with the named protein or belong to its complex
Resource: http://bioplex.hms.harvard.edu/

Genes (12):
ATE1 CFAP410 LOXL3 MRM1 NEK1 SNX27 TBC1D5 TRMO VPS26A VPS29 VPS35 ZFC3H1
